# POU5F1 18347094 ChIP-ChIP MESCs Mouse

Organism: Mus musculus
Source: Enrichr library ChEA 2022
Set type: target genes near binding peaks of a transcription factor in ChIP experiments
Resource: https://maayanlab.cloud/chea3/

Genes (1555):
Aaas Abcc4 Abcd4 Abcg2 Abhd11 Abl1 Abl2 Acbd4 Acot1 Acot7 Acot9 Acox1 Acp6 Acsbg1 Acsl3 Acsl6 Acss1 Actc1 Actn1 Actr3b Actrt2 Adam19 Adam23 Adamts6 Adcy5
Add2 Adi1 Adipor2 Adnp Adrb3 Aebp1 Aebp2 Agpat5 Agtpbp1 Agtrap Ahcy Aire Akap1 Akap12 Akt1 Aktip Aldh3a2 Aldh9a1 Alg8 Allc Aloxe3 Amdhd2 Amfr Ank2 Ank3
Ankrd40 Ankrd46 Ankrd52 Ankrd6 Anp32a Anxa6 Aoc2 Aoc3 Ap4b1 Hap1 Apoa2 Apobec1 Arf6 Arhgap17 Arhgap21 Arhgap28 Arhgap5 Arhgef10 Arhgef19 Arid1a Arid5b Armc10 Armcx1 Arnt Arsa
Asb4 Asb9 Ascl2 Asf1a Asns Astn1 Asxl1 Tat Atcay Atf3 Atf7ip Atg10 Atp10d Atp1b2 Atp2a3 Atp6v0a4 Atp6v1d Atp6v1f Atp8a1 Atpaf2 Atrn Atxn2 Atxn7l1 Atxn7l2 Atxn7l3
Aurkb Axin2 B3gnt4 B3gnt7 Bach1 Baiap2l2 Bard1 Bcar3 Bcat1 Bcl11a Bcl11b Bcl2 Bcl2l11 Bcl6 Bdnf Bdp1 Blcap Bmi1 Bmp4 Bmpr1b Bmpr2 Bnip1 Bola3 Boll Bphl
Brca1 Brwd1 Btf3l4 Btn2a2 Bub1 C1galt1 C1qa C1qtnf9 Cacna1d Cacna2d1 Cacnb4 Cadm2 Cadps2 Calca Calm1 Camk1d Camk2b Camk2g Camk2n1 Camkv Canx Capza2 Capzb Card10 Casc3
Casp3 Casp7 Casq1 Casq2 Cast Casz1 Cbll1 Cbr3 Cbx1 Cbx7 Cbx8 Cc2d1b Ccdc28b Cchcr1 Ccna2 Ccnc Ccni Cd109 Cd164 Cd180 Cd200r1 Cd38 Cdc123 Cdc14b Cdc42ep3
Cdc42se1 Cdca2 Cdca4 Cdca5 Cdca7 Cdh1 Cdh6 Cdh7 Cdk3 Cdk5r1 Cdk5r2 Cdkl3 Cdkn2a Cdsn Cdx1 Cdx2 Cdx4 Cdyl Cenpl Cep135 Cfh Cfp Cga Cggbp1 Chaf1a
Chchd1 Chd2 Chd7 Chmp5 Chn2 Chrna4 Chrna5 Chst10 Cidea Cited2 Cited4 Ckmt2 Clasp1 Cldn14 Cldn3 Cldn4 Cldn7 Clec12a Clip3 Cltc Cnga1 Cnga3 Cnn2 Cnn3 Cnnm3
Cnot10 Cnot12 Cnot2 Cnr1 Cntn2 Col25a1 Col4a5 Col4a6 Col8a2 Commd3 Cops3 Coq10a Coq2 Coq3 Coq5 Cox10 Cox11 Coxfa4l2 Cpne5 Creb3 Crip2 Cripto Crispld1 Crmp1 Crocc
Crtap Crtc2 Cryba2 Cryzl1 Csnk1e Cspp1 Cst3 Cstf3 Gip Ctdsp2 Ctnna2 Cttnbp2 Cul2 Cxcl14 Cxcr4 Cxxc1 Cxxc4 Cxxc5 Cyb5r1 Cysltr1 Dab1 Dab2ip Dact1 Dag1 Dalrd3
Dars2 Dbf4 Dclre1b Dclre1c Dctn2 Dcun1d3 Ddah1 Ddb2 Ddc Ddit4 Ddit4l Ddx42 Ddx5 Dedd Defb1 Dennd2c Det1 Dffb Dgkb Dgke Dgkg Dgkq Dgkz Dhfr Dhrs3
Dhx32 Dhx35 Dhx40 Dhx8 Dido1 Dis3 Dkk1 Dlgap1 Dlgap3 Dll1 Dll4 Dlst Dlx6 Dmc1 Dmtn Dmxl1 Dnajb5 Dnajc14 Dnajc3 Dnajc6 Dnmt3a Dnmt3b Dnmt3l Dock5 Dpf3
Dpp6 Dppa2 Dppa3 Dppa4 Dppa5a Dpyd Dpys Dpysl2 Dpysl5 Drc8 Dst Duox1 Duoxa1 Dusp1 Dusp10 Dusp12 Dusp14 Dusp3 Dusp6 Dvl2 Dync1i2 Dync1li1 Dyrk3 Dysf Dzip1
E2f2 E2f3 Ebf1 Ebi3 Ecel1 Echdc2 Edil3 Edn2 Eef1b2 Eef2k Efna5 Egln3 Egr2 Ehf Eif2b4 Eif2s1 Eif4a2 Eif5a Elavl2 Elavl4 Ell Ell2 Elmo1 Elovl6 Emb
En2 Enah Enc1 Eno1 Eno3 Enpp2 Enpp3 Entpd1 Eomes Ep400 Hlf Epb41l1 Epb41l3 Epc1 Epc2 Epha1 Epha2 Epha3 Epha4 Epha7 Ephb4 Ephx2 Epn2 Eras Erbb4
Etv1 Etv4 Etv5 Evc2 Evx1 Ewsr1 Exo1 Ext1 Eya1 Ezh2 Fabp1 Fabp3 Fah Fars2 Fasn Fat3 Fblim1 Fbln5 Fbxl13 Fbxo15 Fbxo40 Fbxo7 Fem1b Fev Fezf2
Fgd1 Fgd4 Fgd5 Fgf12 Fgf9 Fgfbp1 Fgfr2 Fhit Fhl1 Fignl1 Fjx1 Flcn Flot1 Flrt3 Flt1 Fmn1 Fmnl2 Fn1 Fndc3a Fndc8 Folh1 Fos Foxa1 Foxd2 Foxd3
Foxd4 Foxe3 Foxh1 Foxp1 Frat2 Frmd4a Frmd6 Frs2 Fryl Fscn1 Fst Fstl1 Ftsj3 Fubp3 Fundc1 FUT10 Fut9 Fzd1 Fzd10 Fzd2 Fzd7 Fzd8 G6pc2 Gabarap Gabpb1
Gabpb2 Gabra1 Gabrg1 Gabrp Gad2 Gadd45g Galnt1 Galr2 Gas1 Gas7 Gbf1 Gbp2b Gbp5 Gbx2 Gclm Gcnt2 Rgs16 Gdf3 Gdi2 Gdpd1 Gemin7 Gimap1 Gimap4 Gimap5 Gja1
Gjb2 Gjb3 Gjb5 Gkap1 Gli1 Glra2 Glrx2 Glud1 Glul Gna13 Gna14 Gnat1 Gng13 Gngt2 Gnpnat1 Golph3 Gpa33 Gpbp1l1 Gpc4 Gpc6 Gpd2 Gpr142 Gpr19 Gprc5b Gpx4
Gramd1a Gramd1b Grap2 Gria3 Gria4 Grid2 Grik3 Grik4 Grip1 Grm4 Grm8 Grsf1 Gsc Gse1 Gsta4 Gtf2b Gtf3a Gtf3c3 Gtpbp1 Guca2a Gzf1 Hace1 Hacl2 Hadh Hal
Has3 Hbp1 Hbs1l Hck Hdac1 Hdac2 Hdac4 Hdac9 Hdlbp Heca Hectd3 Heg1 Helz Hes3 Hes6 Hes7 Hexb Hexim1 Hhip Hic2 Hint3 Hivep1 Hivep2 Hivep3 Hk2
Hk3 Hmga2 Hmgb3 Hmgcr Hmgn2 Hmx2 Hmx3 Hormad2 Hoxa10 Hoxa3 Hoxa5 Hoxa6 Hoxa7 Hoxa9 Hoxb1 Hoxb13 Hoxb4 Hoxb5 Hoxb6 Hoxc12 Hoxc5 Hoxd11 Hoxd12 Hoxd13 Hoxd3
Hpcal4 Hrh3 Hs3st3b1 Hs6st1 Hs6st2 Hsd17b7 Hsp90aa1 Hsp90ab1 Hspa1b Htr1b Hvcn1 Hydin Ibtk Icmt Id1 Id2 Idua Ier3 Ier5l Ifitm1 Ifitm2 Ifitm3 Ifrd1 Ift56 Ift80
Igf1 Igf2bp1 Igf2bp3 Igfbp2 Igsf21 Ikzf2 Ikzf3 Il10 Il17d Il17rd Il20ra Il23a Il6st Impa2 Inppl1 Rif1 Insm1 Ints6 Invs Iqcc Iqck Ireb2 Irgm1 Irs1 Irs4
Irx2 Itga1 Itga3 Itgb1 Itgb3 Itgb3bp Itgb6 Itgb8 Itpk1 Itpka Itsn1 Ivd Jag1 Jakmip1 Jam2 Jam3 Jarid2 Josd1 Jun Kcmf1 Kcnab3 Kcnd3 Kcnh1 Kcnmb2 Kcnn2
Kcns3 Kcnt2 Kctd18 Kctd2 Kctd3 Kctd4 Kctd6 Kctd9 Khdrbs1 Kif11 Kif13a Kif13b Kif18a Kif21a Kif3a Kif5a Kifc3 Kirrel2 Kirrel3 Kit Klf12 Klf2 Klf7 Klf8 Klf9
Klhdc3 Klhdc7a Klhl15 Klhl21 Klhl32 Klhl34 Klhl5 Mafa Kmo Kncn Kpnb1 Krt12 Krt4 Krtap13-1 Krtap5-5 Krtdap L1td1 L3mbtl2 Lactb2 Lama5 Lamc2 Lamc3 Lamp3 Lancl2 Larp7
Lasp1 Lats2 Lck Lcor Ldhal6b Lef1 Lefty1 Lefty2 Lemd1 Letmd1 Lgr4 Lhx1 Lima1 Limk1 Lipg Liph Lix1 Lmbrd2 Lmo4 Lmx1a Lnpep Lonrf2 Lpin3 Lrch4 Lrig3
Lrp10 Lrp2 Lrp8 Lrpap1 Lrrc2 Lrrc34 Lrrc40 Lrrc41 Lrrc42 Lrrc59 Lrrn2 Lrrtm3 Ltbr Luzp1 Ly6e Ly6g6c Ly86 Lyn Lyrm1 Lysmd3 Mad1l1 Maf Mafb Maged2 Magi1
Maml1 Man2c1 Manea Map2k5 Map4k3 Map4k4 Mapk4 Mapkap1 Ebf3 Mat2b Matn3 Max Mbtd1 Mbtps2 Mcat Mcc Mcf2 Mcf2l Mdfic Mdk Mea1 Mef2c Mef2d Meis1 Meox2
Mettl6 Mgat4c Mgat5 Mgat5b Mgst3 Mid1ip1 Midn Mknk1 Mlh3 Mllt1 Mllt10 Mllt11 Mllt6 Mmp11 Mmp14 Mnt Moap1 Mocos Mog Mgat2 Mphosph6 Mpzl1 Mrgprg Mrgprx2 Mrpl36
Mrpl45 Mrps30 Mrps9 Ms4a10 Msh6 Msln Mta3 Mtch2 Mtfr1 Mthfd1l Mthfr Mtrf1l Mtss1 Mtus1 Mtx2 Muc1 Mxd4 Mybl1 Mybl2 Mybph Mycbp Mycn Myef2 Myf5 Myl6
Mynn Myo18a Myo1b Myo1c Myo1e Myoc Nab2 Nanog Nap1l1 Nbr1 Ncam1 Ncaph Ncoa5 Ncor2 Ndel1 Ndufb3 Ndufs1 Ndufs6 Ndufs7 Nedd4l Nefl Nek2 Neurod1 Neurog1 Nfe2l1 Nrf1 Nfe2l2
Nfia Nfib Nfkbia Nfkbil1 Nfrkb Nfyc Nhsl1 Nid2 Nkiras2 Nkx1-2 Nkx2-2 Nle1 Nmt2 Nmu Nnt Nodal Myc Nol9 Nolc1 Notch1 Npas3 Npepps Nptx2 Nqo2 Nr0b1
Nr4a2 Nr4a3 Tec Nr6a1 Nrap Nrarp Nrip1 Nrxn2 Nsf Nsmaf Nsun2 Nsun3 Nt5c2 Nt5e Ntn1 Ntng1 Ntrk2 Nub1 Nucks1 Nudt1 Nudt3 Nudt5 Nudt7 Nufip2 Nup153 Nup35
Nxph3 Ogt Olfml2a Olig1 Olig2 Olig3 Oma1 Onecut1 Onecut2 Id3 Osbpl3 Osbpl6 Osr2 Ostf1 Otop1 Otx1 Otx2 Ovol2 P2rx2 P2ry12 Pank4 Panx3 Papss1 Paqr7 Pard3
Parp1 Parp14 Parp6 Patz1 Pax2 Pax6 Pax7 Pax9 Pbk Pcbp1 Pcdh8 Pcdhga9 Pcdhgb5 Pcdhgc5 Pcolce2 Pcsk1n Pcyt1b Pde1a Pde8a Pde8b Pdgfa Pdgfc Pdgfrb Pdhb Pdik1l
Pdlim1 Pdlim5 Pdpn Pdyn Pecam1 Pef1 Peg10 Pex14 Pex3 Pfn1 Pgk1 Pgls Pgm3 Pgrmc1 Phactr1 Phc1 Phf13 Phf23 Phip Phlda1 Phox2b Phtf2 Pias1 Pigp Pik3c2b
Pim1 Pim2 Pipox Pitpnc1 Pitpnm2 Pitx2 Pkia Pkn2 Pknox1 Pla2g10 Pla2g2a Pla2g5 Plcd3 Plcg2 Pld4 Plekha1 Plekha7 Plekhg3 Plekhg5 Pllp Plp2 Plscr1 Plxna2 Pmpcb Pofut4
Poldip2 Polr2a Polr2e Porcn Pou2f1 Pou2f3 Pou3f2 Pou5f1 Pou6f1 Ppa1 Ppargc1b Ppcs Pphln1 Ppig Ppp1r15b Ppp1r16a Ppp1r9a Ppp2r5c Ppp2r5e Ppp3ca Ppp3r1 Ppt1 Prdm14 Prdm16 Prdm2
Prdx1 Prepl Prkaa2 Prkab2 Prkca Prkcq Pkd2 Rax Prmt8 Prox1 Prox2 Prrg4 Prrx1 Psma3 Psmb1 Psmc5 Ptch1 Pten Ptgs1 Ptk7 Ptma Ptp4a1 Ptpn12 Ptpn18 Ptpn3
Ptprd Ptprf Ptprk Ptprn Ptprs Ptprt Pttg1ip Pura Qrsl1 Rab11fip4 Rab23 Rab2b Rab34 Rab38 Rab4a Rabgap1l Racgap1 Rad21 Rai14 Rai2 Ralgps2 Rap1b Rapgef1 Rapgef5 Rara
Rarg Rasal2 Rasgrf2 Rassf1 Rbbp5 Rbbp7 Rbl1 Rbm14 Rbm17 Rcn1 Rcbtb1 Rcc2 Rcor1 Reep1 Reep3 Rel Renbp Rest Rev3l Rexo4 Rfc5 Rffl Rfx4 Rgma Rgmb
Rgs12 Rgs20 Rhbdd3 Rhd Rheb Rhobtb2 Rhof Rhpn2 Ric8b Ripk4 Ripply1 Rnase12 Rnd3 Rnf10 Rnf103 Rnf135 Rnf139 Rnf168 Rnf182 Rnf32 Snurf Rock1 Rock2 Ror1 Rpap1
Rpe Rpia Rpl13 Rpl22l1 Rpl23a Rpl3 Rpl36al Rprm Rps15a Rps19 Rps24 Rps26 Rspo1 Rspo4 Rtn1 Rtn4 Rtn4ip1 Rtp4 Runx2 Rusc2 Rybp Sacs Sall3 Sall4 Samd12
Samm50 Sash1 Satb1 Satb2 Saxo6 Scamp1 Scamp4 Scarb2 Scgb3a1 Scgn Schip1 Scn1a Scn3a Scn9a Scnn1a Scube3 Scyl1 Sdha Sdhb Sdhd Secisbp2 Sel1l2 Sema3c Sema3d Sema3e
Sema4b Sema5b Sema6c Sema6d Sephs1 Spic Sertad2 Sesn1 Sesn3 Set Setd5 Sez6 Sfrp1 Sftpd Sfxn1 Spp1 Sh3gl1 Sh3kbp1 Shf Shroom3 Sipa1l1 Sirpa Six2 Skil Slc12a6
Slc12a8 Slc15a1 Slc16a2 Slc16a6 Slc19a3 Slc1a2 Slc1a5 Slc22a7 Slc23a2 Slc25a21 Slc25a25 Slc25a36 Slc25a40 Slc29a1 Slc35a2 Slc35b4 Slc35d3 Slc37a1 Slc38a4 Slc39a10 Slc39a14 Slc39a3 Slc3a2 Slc43a1 Slc44a3
Slc44a4 Slc45a4 Slc4a11 Slc4a1ap Slc5a1 Slc5a11 Slc67a2 Slc6a14 Slc6a15 Slc6a4 Slc6a9 Slc7a3 Slc7a5 Slc7a7 Slc9a2 Slc9a8 Slc9a9 Slco2a1 Slco5a1 Smad7 Smarca2 Smarcal1 Smarcd1 Smarcd2 Smarce1
Smc6 Smg7 Sms Snai1 Snap25 Snapc3 Snrk Snrpn Snx17 Socs2 Socs3 Socs7 Sox11 Sox12 Sox2 Sox6 Sox7 Sox9 Sp1 Sp3 Sp8 Sp9 Spaca5 Spag9 Sparc
Spats1 Spc24 Specc1 Spen Spin1 Spire1 Spred1 Spred2 Spry2 Spry4 Src Srd5a1 Add1 Srgap1 Srgap3 Sri Srm Srp14 Srp68 Srrm2 Ssbp3 Ssh2 St7 Stac2 Stag1
Stag2 Stat4 Steap2 Stk17b Stk38l Stk39 Stk40 Stmn1 Stmn2 Stx16 Stxbp4 Sulf2 Sumo2 Supt7l Syne2 Syngr1 Sypl2 Syt10 Syt11 Syt14 Sytl1 Taf12 Tagln3 Tal1 Tal2
Tank Tas1r1 Tbc1d1 Tbc1d13 Tbc1d24 Tbc1d9 Tbcd Tbl1x Tbl1xr1 Tbp Tbx4 Tcea1 Tcea3 Tcf3 Tcf4 Tcf7 Tead1 Polk Tex264 Tex9 Tfrc Tgif2 Tgm2 Tgm3 Thap2
Thbs2 Thra Thrb Thsd1 Thumpd3 Ticam2 Timd4 Tiparp Tktl2 Tle4 Tll2 Tln1 Tlx1 Tm2d3 Tmc5 Tmeff1 Tmem100 Tmem106a Tmem131 Tmem140 Tmem39a Tmem39b Tmem51 Tmem60 Tmem63a
Tmem69 Tmem87b Tmem98 Tmod3 Tmsb10 Tnfaip6 Tnfaip8 Tnfrsf19 Tnip1 Tnk2 Tnrc6b Tnrc6c Tns3 Tomm40l Tor1b Tpbg Tpd52 Tpk1 TPTE2 Traf3ip2 Trappc3 Trerf1 Trh Trib2 Trib3
Trim24 Trim27 Trim31 Trim36 Trim40 Trim62 Trim71 Trim8 Trit1 Trp53 Trpm7 Tsc2 Tsc22d4 Tshz2 Tspan12 Tspan13 Tspan15 Tspan6 Tspo Tssk3 Ttc17 Ttc3 Ttc9 Ttf1 Ttll4
Ttn Ttyh1 Tubb2b Twsg1 Txndc12 Tyr Tyro3 Ubb Ube2b Ube2i Ube2o Ube3c Ubl3 Ubtf Uchl1 Uck2 Ufm1 Uhrf2 Unc119 Unc45b Unc5b Upp1 Uprt Uqcrh Urm1
Usp1 Usp13 Usp43 Usp44 Usp48 Usp49 Utf1 Utrn Vamp1 Vav3 Vdac1 Vegfc Vezf1 Vgll1 Vit Vps26b Vps8 Wdr44 Wdr82 Wee1 Wnt3a Wnt8a Wsb1 Wwtr1 Xkr9
Xpo1 Xpo4 Xrn2 Yars2 Ybx1 Ypel2 Ywhaq Zbp1 Zbtb1 Zbtb16 Zbtb25 Zbtb33 Zbtb34 Zbtb37 Zbtb38 Zbtb39 Zbtb40 Zc3h6 Zc3h7a Zc3hav1 Zcchc8 Zcchc9 Zcrb1 Zcwpw1 Zdhhc14
Zdhhc20 Zdhhc4 Zfhx4 Zfp3 Zfp36l1 Zfp42 Zfp57 Zfp62 Zfp64 Zfp69 Zfpl1 Zfr Zfyve1 Zic2 Zic3 Zic5 Zmynd12 Zmynd15 Zpbp Zpbp2 Sp2 Zscan10 Zscan2 Zw10 Zwint
Zyg11b Zzz3

Study: PMID:18347094
